Phenotype: Abnormal total neutrophil count
Species: Homo sapiens
Database: Human Phenotype Ontology gene annotations
Description: A deviation from the normal range of neutrophil cell counts in the circulation.
Identifier: HP:0011991
Synonyms: Abnormal neutrophil cell number; Abnormal neutrophil count
Parent terms: is a Abnormal neutrophil morphology; is a Abnormal granulocyte count
Child terms with annotated genes: Decreased total neutrophil count (228); Increased total neutrophil count (23)

Genes with this phenotype in their diseases (1):
- GATA2 (GATA binding protein 2): GATA2 deficiency spectrum (ORPHA:228423, very frequent)

Genes in whose patients this phenotype was looked for and not seen (1):
- CEBPE (CCAAT enhancer binding protein epsilon): specific granule deficiency 1 (OMIM:245480, 0/1)

Further genes annotated to more specific terms (244):
LAMTOR2, ICOS, RPS20, STAT1, DNAJC21, STXBP2, RARA, MDM4, MEFV, AARS1, IRAK4, CASP10, NRAS, TFR2, C1GALT1C1, FCGR3B, EPG5, CTLA4, DOCK11, MPLKIP, AP3D1, ASXL1, TET2, CXCR2, CD79B,
RFXAP, ITCH, CUBN, RELB, FASLG, SEC61A1, ICOSLG, NUMA1, IGHM, UBE2A, LMBRD1, VPS33A, IFNG, TRAF3, TFRC, AMN, FBXL4, IGLL1, NABP1, CXCR4, TLR3, HSCB, TPP2, FANCI, TCN2,
XIAP, EXOC3L2, PGM3, SBDS, GTF2E2, GATA1, NDUFA6, HAX1, MTRR, STAT5B, SRP68, ARPC5, LRBA, PML, RECQL4, RPL26, SCO2, UGGT1, HEATR3, RPL8, SRSF2, ANAPC1, ATRX, RAG1, SMARCAL1,
TDP2, WDR1, RBSN, PIK3CG, EIF2AK3, MVK, FNIP1, IL36RN, THPO, CSF3R, CAMK2B, STX11, FH, AP3B1, IL6ST, FANCA, BCOR, RPL27, RNF113A, PNP, SPI1, MYSM1, LYST, IL1RN, TSR2,
SRP54, SAMD9, VPS45, IRF2BP2, ABCD4, BTK, MTR, RPL18, NCAPG2, SRP19, FAAP100, MMUT, ELANE, PCCA, RMRP, SF3B1, GINS1, IARS2, RPS29, FBXW7, TONSL, RPS28, RPL15, CRELD1, CLPB,
CARS1, SASH3, MYD88, RPS19, ZNFX1, SLC46A1, RPS10, JAGN1, TICAM1, PTPN6, GALE, SAMD9L, SLC35A1, TERC, WAS, RPL9, ZBTB16, USB1, SLC37A4, KIT, RPS27, RFX5, TARS1, PACS2, LBR,
UNC13D, FAS, FMO3, ADA2, SLC35C1, COG4, FANCG, TERT, SH2D1A, SLC30A7, VPS13B, NPM1, CD40, CIITA, GSS, RPS7, LRRC8A, RAB27A, RPL5, PRF1, ERCC3, MECOM, PRDX1, RPS15A, RPL35,
SMARCD2, CD40LG, FDX2, OTULIN, FIBP, ERCC2, PRKAR1A, RPS17, MMACHC, IL7R, PPIL1, AK2, AMOTL1, FANCC, TBK1, TCIRG1, RPL31, RPL35A, FOXP3, RUNX1, RAC2, TINF2, MAD2L2, PIK3R1, RAG2,
IRF8, TLR8, DBR1, ACP5, MMAB, HTRA2, FIP1L1, STK4, RFXANK, PIK3CD, MMAA, FANCD2, FANCE, DCLRE1C, UNC93B1, STAT3, GFI1, G6PC3, IKBKG, PCCB, TRAC, CD79A, BLNK, TBL1XR1, STAT4,
PTCRA, GTF2H5, CDC40, GINS3, COPZ1, MSN, ETV6, RPS24, TAFAZZIN, RPL17, RPL11, CBL, DIAPH1, TCF3, RC3H1, EFL1, AGA, FUT8, RPS26
